microRNA set: A tetrasaccharide linker sequence is required for GAG synthesis
Species: Homo sapiens
Database: miEAA, miRPathDB Reactome mature

microRNAs (1):
hsa-miR-190a-5p
